Organism: Homo sapiens
Source: Harmonizome dataset DISEASES Experimental Gene-Disease Association Evidence Scores
Set type: disease
Association: gene-disease associations by integrating evidence from experimental studies
Measurement: genetic association by data aggregation from genome-wide association and other genetic association studies

Genes (21):
PHACTR1, BAG3, CELSR2, MRPS6, ZBTB17, MIA3, SMARCA4, CXCL12, WDR12, C12orf42, MTARC1, RCSD1, SLC22A3, COL4A2, CLEC14A, PPP4R2, TENM1, LZTS1, LTA, SETBP1, ADAMTS7

Gene list: cardiomyopathy
A group of diseases in which the dominant feature is the involvement of the CARDIAC MUSCLE itself. Cardiomyopathies are classified according to their predominant pathophysiological features (DILATED CARDIOMYOPATHY; HYPERTROPHIC CARDIOMYOPATHY; RESTRICTIVE CARDIOMYOPATHY) or their etiological/pathological factors (CARDIOMYOPATHY, ALCOHOLIC; ENDOCARDIAL FIBROELASTOSIS).. A disease of the heart muscle or myocardium proper. Cardiomyopathies may be classified as either primary or secondary, on the basis of etiology, or on the pathophysiology of the lesion: hypertrophic, dilated, or restrictive. (Experimental Factor Ontology, EFO_0000318)
